# Fuchs' endothelial dystrophy

Organism: Homo sapiens
Source: Enrichr library Jensen DISEASES
Set type: genes associated with a disease
Resource: http://diseases.jensenlab.org/

Genes (20):
- CAPN6 (calpain 6)
- COL8A1 (collagen type VIII alpha 1 chain)
- COL8A2 (collagen type VIII alpha 2 chain)
- CYLC1 (cylicin 1)
- E9PJC4
- EVA1A (eva-1 homolog A, regulator of programmed cell death)
- FAM168A (family with sequence similarity 168 member A)
- HSA-MIR-29B-2-5P
- HSA-MIR-29C-5P
- ITGBL1 (integrin subunit beta like 1)
- LOXHD1 (lipoxygenase homology PLAT domains 1)
- MCTS1 (MCTS1 re-initiation and release factor)
- PBK (PDZ binding kinase)
- PTPRG (protein tyrosine phosphatase receptor type G)
- SBSN (suprabasin)
- SLC4A11 (solute carrier family 4 member 11)
- TCF4 (transcription factor 4)
- TM9SF1 (transmembrane 9 superfamily member 1)
- TMEM74 (transmembrane protein 74)
- VSX1 (visual system homeobox 1)
